GO term: positive regulation of shelterin complex assembly
Species: Rattus norvegicus
Database: Gene Ontology annotations
Description: Any process that activates or increases the frequency, rate or extent of shelterin complex assembly.
Identifier: GO:1904792
Synonyms: positive regulation of Pot1 complex assembly; positive regulation of Pot1-Tpz1 complex assembly; positive regulation of shelterin complex formation; positive regulation of telosome assembly; up regulation of Pot1 complex assembly; up regulation of Pot1-Tpz1 complex assembly
Parent terms: is a positive regulation of protein-containing complex assembly; is a regulation of shelterin complex assembly
Regulates: positively regulates shelterin complex assembly
Aspect: biological process
Evidence codes: ISO sequence orthology

Genes annotated directly (1):
- Terf1 (telomeric repeat binding factor 1): involved in, ISO
